Disease: Round face
Species: Homo sapiens
Database: DisGeNET, all sources
UMLS: C0239479
Class: Finding

Score 0.1 to 0.3 (88):
ACTG2, AKT1, CACNA1C, CENPE, COL2A1, COL6A1, COL6A2, COL6A3, COL11A1, COL11A2, CTNND2, DNMT3A, EIF2S3, EZH2, FBN1, FGD1, GNAI3, GNAS, HOXD13, HRAS, IARS1, ITGA3, LMNA, LTBP3, KMT2A,
NRAS, PDE4D, PEX1, PEX6, PLCB4, PRKAR1A, PTEN, PEX2, SH3BP2, SIM1, TAFAZZIN, ALMS1, BRPF1, SMC1A, STX16, EED, SEMA5A, USP8, SMC3, FIBP, ECEL1, PIGL, ADAMTSL2, HDAC4, ZBTB24,
TECPR2, ZBTB18, CRTAP, SEPTIN9, CHSY1, KDM6B, MAPK8IP3, RPGRIP1L, SPECC1L, MED13L, SUZ12, AFF4, PGAP2, ANKRD11, PDE11A, PAM16, PHIP, PIGV, KIF15, ERGIC1, CC2D2A, CDH23, XYLT1, P3H1, NSD1,
DDRGK1, ARMC5, TRAPPC9, SLC10A7, PIGO, PIGY, TMEM67, PGAP3, CANT1, DIS3L2, B3GLCT, PIGW, NEXMIF
